# RPS6

Organism: Homo sapiens
Source: Enrichr library huMAP
Set type: proteins that physically interact with the named protein or belong to its complex
Resource: http://proteincomplexes.org/

Genes (108):
- EEF1A1 (eukaryotic translation elongation factor 1 alpha 1)
- RPL11 (ribosomal protein L11)
- RPS25 (ribosomal protein S25)
- RPL36 (ribosomal protein L36)
- NSUN2 (NOP2/Sun RNA methyltransferase 2)
- TSR1 (TSR1 ribosome maturation factor)
- RPL21 (ribosomal protein L21)
- RPL3L (ribosomal protein L3 like)
- IGF2BP1 (insulin like growth factor 2 mRNA binding protein 1)
- RPS15A (ribosomal protein S15a)
- RPS8 (ribosomal protein S8)
- RPL4 (ribosomal protein L4)
- G3BP1 (G3BP stress granule assembly factor 1)
- RPL35 (ribosomal protein L35)
- RPL7A (ribosomal protein L7a)
- RRP15 (ribosomal RNA processing 15 homolog)
- RPL30 (ribosomal protein L30)
- RPL39 (ribosomal protein L39)
- RPS7 (ribosomal protein S7)
- RPS3 (ribosomal protein S3)
- RPS26 (ribosomal protein S26)
- EIF2S1 (eukaryotic translation initiation factor 2 subunit alpha)
- RPL14 (ribosomal protein L14)
- RPS3A (ribosomal protein S3A)
- RPL3 (ribosomal protein L3)
- RPS27A (ribosomal protein S27a)
- NUCLEOLIN (nucleolin multifunctional protein)
- RPL10 (ribosomal protein L10)
- RPL27 (ribosomal protein L27)
- NAT10 (N-acetyltransferase 10)
- NOP58 (NOP58 ribonucleoprotein)
- RPS15 (ribosomal protein S15)
- RPL37A (ribosomal protein L37a)
- RPL23 (ribosomal protein L23)
- RPL13A (ribosomal protein L13a)
- EBNA1BP2 (EBNA1 binding protein 2)
- RPL9 (ribosomal protein L9)
- NOL6 (nucleolar protein 6)
- RPL24 (ribosomal protein L24)
- PUM3 (pumilio RNA binding family member 3)
- NPM3 (nucleophosmin/nucleoplasmin 3)
- RPS9 (ribosomal protein S9)
- EEF2 (eukaryotic translation elongation factor 2)
- SND1 (staphylococcal nuclease and tudor domain containing 1)
- RPL12 (ribosomal protein L12)
- MYH7B (myosin heavy chain 7B)
- YBX3 (Y-box binding protein 3)
- H1-4 (H1.4 linker histone, cluster member)
- SRP14 (signal recognition particle 14)
- BTF3 (basic transcription factor 3)
- RRBP1 (ribosome binding protein 1)
- RIOX2 (ribosomal oxygenase 2)
- RPL6 (ribosomal protein L6)
- RPS17 (ribosomal protein S17)
- RPS5 (ribosomal protein S5)
- RPL27A (ribosomal protein L27a)
- RPS4X (ribosomal protein S4 X-linked)
- RPS11 (ribosomal protein S11)
- RPL10A (ribosomal protein L10a)
- RPLP0 (ribosomal protein lateral stalk subunit P0)
- PES1 (pescadillo ribosomal biogenesis factor 1)
- RPS14 (ribosomal protein S14)
- NACA2 (nascent polypeptide associated complex subunit alpha 2)
- RACK1 (receptor for activated C kinase 1)
- MTHFD1 (methylenetetrahydrofolate dehydrogenase, cyclohydrolase and formyltetrahydrofolate synthetase 1)
- FAU (FAU ubiquitin like and ribosomal protein S30 fusion)
- NAP1L4 (nucleosome assembly protein 1 like 4)
- RPL15 (ribosomal protein L15)
- RPL26L1 (ribosomal protein L26 like 1)
- RPS12 (ribosomal protein S12)
- RPSA (ribosomal protein SA)
- RPL34 (ribosomal protein L34)
- RPL36AL (ribosomal protein L36a like)
- HSP90AB1 (heat shock protein 90 alpha family class B member 1)
- RPL26 (ribosomal protein L26)
- PABPC1 (poly(A) binding protein cytoplasmic 1)
- RPL22 (ribosomal protein L22)
- NAP1L1 (nucleosome assembly protein 1 like 1)
- NOLC1 (nucleolar and coiled-body phosphoprotein 1)
- RPS19 (ribosomal protein S19)
- RBM34 (RNA binding motif protein 34)
- EIF5B (eukaryotic translation initiation factor 5B)
- RPS29 (ribosomal protein S29)
- RPS27 (ribosomal protein S27)
- RPL7 (ribosomal protein L7)
- RPL18A (ribosomal protein L18a)
- RPL8 (ribosomal protein L8)
- EIF3B (eukaryotic translation initiation factor 3 subunit B)
- RPS20 (ribosomal protein S20)
- RPL23A (ribosomal protein L23a)
- ZNF622 (zinc finger protein 622)
- RPF2 (ribosome production factor 2 homolog)
- RPL13 (ribosomal protein L13)
- NPM1 (nucleophosmin 1)
- RPL18 (ribosomal protein L18)
- RPL35A (ribosomal protein L35a)
- RPS23 (ribosomal protein S23)
- RPL37 (ribosomal protein L37)
- RPLP2 (ribosomal protein lateral stalk subunit P2)
- RPS13 (ribosomal protein S13)
- SLC25A5 (solute carrier family 25 member 5)
- TUFM (Tu translation elongation factor, mitochondrial)
- DDX47 (DEAD-box helicase 47)
- RPS18 (ribosomal protein S18)
- RPL31 (ribosomal protein L31)
- FBL (fibrillarin rRNA 2'-O-methyltransferase)
- YBX1 (Y-box binding protein 1)
- HNRNPU (heterogeneous nuclear ribonucleoprotein U)
